GO term: regulation of proteasomal ubiquitin-dependent protein catabolic process
Species: Macaca mulatta
Database: Gene Ontology annotations
Description: Any process that modulates the frequency, rate or extent of the breakdown of a protein or peptide by hydrolysis of its peptide bonds, initiated by the covalent attachment of ubiquitin, and mediated by the proteasome.
Identifier: GO:0032434
Parent terms: is a regulation of proteasomal protein catabolic process; is a regulation of ubiquitin-dependent protein catabolic process
Regulates: regulates proteasome-mediated ubiquitin-dependent protein catabolic process
Child terms with annotated genes: negative regulation of proteasomal ubiquitin-dependent protein catabolic process (34); positive regulation of proteasomal ubiquitin-dependent protein catabolic process (62); regulation of SCF-dependent proteasomal ubiquitin-dependent protein catabolic process (6); regulation of anaphase-promoting complex-dependent catabolic process (4)
Aspect: biological process
Evidence codes: IBA biological aspect of ancestor; IEA electronic annotation

Genes annotated directly (3):
- DESI1 (desumoylating isopeptidase 1): involved in, IBA; IEA
- GLMN (glomulin, FKBP associated protein): involved in, IBA
- COMMD1 (copper metabolism domain containing 1): involved in, IBA; IEA

Genes annotated directly: involved in, IEA (8):
- ARAF (A-Raf proto-oncogene, serine/threonine kinase)
- DDA1 (DET1 and DDB1 associated 1)
- FOXF2 (forkhead box F2)
- GNA12 (G protein subunit alpha 12)
- RAD23A (RAD23 homolog A, nucleotide excision repair protein)
- RAD23B (RAD23 homolog B, nucleotide excision repair protein)
- UBQLN4 (ubiquilin 4)
- XPO1 (exportin 1)

Further genes annotated to more specific terms (91):
AKT1, AXIN1, AXIN2, BAG5, BAG6, CAMLG, CBFA2T3, CBX4, CCAR2, CCDC6, CDC20, CDC20B, CLU, COP1, CSNK1A1, CSNK1E, CSNK2A2, DAB2, DDRGK1, DET1, DVL1, EIF3H, ERF, FBXO32, FBXW8,
FHIT, FZR1, GABARAP, GIPC1, GSK3A, GSK3B, HAMP, HFE, HSP90AB1, HSPBP1, KAT2A, KLHL40, LOC720054, LRRK2, MAP1A, MAPK9, MDM2, MTOR, N4BP1, NKD2, NOP53, NUB1, OGT, PABIR2, PABIR3,
PAQR3, PHF20L1, PIAS1, PLK1, PLK3, PRICKLE1, PRKN, PSEN1, PSMD10, RACK1, RBX1, RCHY1, RNF180, RPP21, SH3RF2, SIRT1, SIRT2, SIRT6, SOCS4, SOCS5, STK33, STYX, TAF1, TF, TLK2,
TRIB1, TRIB2, TRIB3, TRIM39, TTC36, UBXN1, UCHL5, USP26, USP38, USP5, USP7, USP9X, VCP, WAC, ZER1, ZYG11B
